Organism: Homo sapiens
Source: miEAA, NPInter mature

microRNAs (128):
- hsa-miR-3129-5p
- hsa-miR-26a-2-3p
- hsa-miR-24-1-5p
- hsa-miR-15b-3p
- hsa-miR-374a-3p
- hsa-miR-633
- hsa-miR-142-3p
- hsa-miR-17-3p
- hsa-miR-139-3p
- hsa-miR-138-1-3p
- hsa-miR-361-3p
- hsa-miR-493-3p
- hsa-miR-449c-3p
- hsa-miR-520h
- hsa-miR-520c-3p
- hsa-miR-1229-3p
- hsa-miR-935
- hsa-miR-586
- hsa-miR-649
- hsa-miR-582-3p
- hsa-miR-520b-3p
- hsa-miR-383-5p
- hsa-miR-33a-3p
- hsa-miR-548a-5p
- hsa-miR-20a-3p
- hsa-miR-331-3p
- hsa-miR-629-3p
- hsa-miR-548m
- hsa-miR-488-3p
- hsa-miR-520f-3p
- hsa-miR-302a-3p
- hsa-miR-93-3p
- hsa-miR-373-3p
- hsa-miR-548b-3p
- hsa-miR-129-2-3p
- hsa-miR-20b-3p
- hsa-miR-511-5p
- hsa-miR-548n
- hsa-miR-520d-3p
- hsa-miR-411-3p
- hsa-miR-26b-3p
- hsa-miR-605-5p
- hsa-miR-29b-2-5p
- hsa-miR-646
- hsa-miR-4465
- hsa-miR-520a-3p
- hsa-miR-181b-5p
- hsa-miR-4289
- hsa-miR-607
- hsa-miR-15a-3p
- hsa-miR-888-3p
- hsa-miR-302e
- hsa-miR-10b-3p
- hsa-miR-106a-3p
- hsa-miR-664a-3p
- hsa-miR-1913
- hsa-miR-380-3p
- hsa-miR-33b-3p
- hsa-miR-32-3p
- hsa-miR-448
- hsa-miR-621
- hsa-miR-548j-5p
- hsa-miR-497-3p
- hsa-miR-409-3p
- hsa-miR-503-5p
- hsa-miR-106b-3p
- hsa-miR-187-3p
- hsa-miR-548w
- hsa-miR-101-3p
- hsa-miR-34a-3p
- hsa-miR-29b-1-5p
- hsa-miR-205-5p
- hsa-miR-325
- hsa-miR-889-3p
- hsa-miR-372-3p
- hsa-miR-3175
- hsa-miR-204-3p
- hsa-miR-140-3p
- hsa-miR-4328
- hsa-miR-2110
- hsa-miR-4257
- hsa-miR-455-3p
- hsa-miR-195-3p
- hsa-miR-1205
- hsa-miR-302d-3p
- hsa-miR-545-3p
- hsa-miR-934
- hsa-miR-144-3p
- hsa-miR-335-3p
- hsa-miR-579-3p
- hsa-miR-181d-5p
- hsa-miR-3152-3p
- hsa-miR-7-2-3p
- hsa-miR-641
- hsa-miR-224-3p
- hsa-miR-6838-5p
- hsa-miR-1297
- hsa-miR-1197
- hsa-miR-16-1-3p
- hsa-miR-548d-3p
- hsa-miR-374b-3p
- hsa-miR-520g-3p
- hsa-miR-324-3p
- hsa-miR-548i
- hsa-miR-302f
- hsa-miR-1226-3p
- hsa-miR-376c-3p
- hsa-miR-3120-3p
- hsa-miR-520e-3p
- hsa-miR-302b-3p
- hsa-miR-1244
- hsa-miR-2052
- hsa-miR-587
- hsa-miR-2054
- hsa-miR-548c-3p
- hsa-miR-3074-3p
- hsa-miR-606
- hsa-miR-222-3p
- hsa-miR-192-3p
- hsa-miR-526b-3p
- hsa-miR-199a-3p
- hsa-miR-221-3p
- hsa-miR-302c-3p
- hsa-miR-424-3p
- hsa-miR-330-3p
- hsa-miR-199b-3p
- hsa-miR-548t-5p
- hsa-miR-519d-3p

microRNA set: IPO7
